delayed kidney development
Mus musculus, Mouse Genome Informatics, Mammalian Phenotype annotations of single-gene genotypes

late onset of the induction and/or differentiation of the kidney

Identifier: MP:0000528
Synonyms: delayed renal development; developmental retardation of kidney
Parent terms: is a abnormal kidney development

Genes whose perturbation gives this phenotype (21):
- Bcl2 (B cell leukemia/lymphoma 2): Bcl2<tm1Sjk>/Bcl2<tm1Sjk> PMID:8760259
- Cbs (cystathionine beta-synthase): Cbs<tm1Unc>/Cbs<tm1Unc> PMID:7878023
- Cdk13 (cyclin dependent kinase 13): Cdk13<tm1a(EUCOMM)Hmgu>/Cdk13<tm1a(EUCOMM)Hmgu> PMID:31440507
- Col4a1 (collagen, type IV, alpha 1): Col4a1<tm1.1Ics>/Col4a1<tm1.1Ics> PMID:26260163
- Ctnnbip1 (catenin beta interacting protein 1): Ctnnbip1<tm1Taki>/Ctnnbip1<tm1Taki> PMID:17803964
- Foxd1 (forkhead box D1): Foxd1<tm1Lai>/Foxd1<tm1Lai> PMID:8666231
- Fras1 (Fraser extracellular matrix complex subunit 1): Fras1<bl>/Fras1<bl> PMID:12766769
- Gnas (GNAS complex locus): Gnas<tm1Lsw>/Gnas<+> PMID:9671744
- Igf2bp1 (insulin-like growth factor 2 mRNA binding protein 1): Igf2bp1<Gt(OST33739)Lex>/Igf2bp1<Gt(OST33739)Lex> PMID:15121863
- Krd (kidney and retinal defects): Krd/Krd<+> PMID:7835879
- Nf1 (neurofibromin 1): Nf1<tm1Fcr>/Nf1<tm1Fcr> PMID:7926784
- Pbx1 (pre B cell leukemia homeobox 1): Pbx1<tm1Mlc>/Pbx1<tm1Mlc> PMID:12591246
- Pex5 (peroxisomal biogenesis factor 5): Pex5<tm1Baes>/Pex5<tm1Baes> PMID:9288097
- Pou3f3 (POU domain, class 3, transcription factor 3): Pou3f3<tm1Tno>/Pou3f3<tm1Tno> PMID:12925600
- Rspo2 (R-spondin 2): Rspo2<ftls>/Rspo2<+> PMID:12782276
- Slc4a5 (solute carrier family 4, sodium bicarbonate cotransporter, member 5): Slc4a5<tm1.1Boet>/Slc4a5<tm1.1Boet> PMID:22082831
- Slc7a7 (solute carrier family 7 (cationic amino acid transporter, y+ system), member 7): Slc7a7<em1Lbu>/Slc7a7<em1Lbu> PMID:32504080
- Tcf21 (transcription factor 21): Tcf21<tm1Jrt>/Tcf21<tm1Jrt> PMID:10572052
- Wnt11 (WNT family member 11): Wnt11<tm1Amc>/Wnt11<tm1Amc> PMID:12783789
- Wnt4 (WNT family member 4): Wnt4<tm1Amc>/Wnt4<tm1Amc> PMID:7990960
- Wnt9b (WNT family member 9B): Wnt9b<tm1.1Amc>/Wnt9b<tm1.1Amc> PMID:18682239
